C22orf46P (Homo sapiens): relations recorded in curated interaction databases

C22orf46P interacts with APP (BioGRID) [PMID 21832049]; KRT40 (BioGRID) [PMID 25416956]; SMAD2 (BioGRID) [PMID 15231748]; YTHDC1 (BioGRID) [PMID 34048709].